# parasegment 6

Organism: Drosophila melanogaster
Source: FlyBase phenotype annotations (phenotypic class, or the anatomical structure affected)

Embryonic metameric unit comprising the posterior compartment of thoracic segment 3 and the anterior compartment of abdominal segment 1.

Genes whose perturbation gives this phenotype (4):
- eve (even skipped): eve<1> PMID:11245576; eve<hs.PS> (heat sensitive) PMID:11245576
- ftz-f1 (ftz transcription factor 1): ftz-f1<209> PMID:14654217
- eIF4A (eukaryotic translation initiation factor 4A): eIF4A<162-5> PMID:8455559; eIF4A<162-18> PMID:8455559; eIF4A<162-7> PMID:8455559; 1 more
- ftz (fushi tarazu): ftz<13> PMID:8852847; ftz<11> PMID:8852847; ftz<unspecified>; 1 more

Identifier: FBbt:00000144
Parent terms: is a parasegment
